# Nvl (nuclear VCP-like)

Organism: Mus musculus
Source: TFLink, small-scale evidence

Targets (1):
- Ckm (creatine kinase, muscle): inferred by curator [ORegAnno]; PMID 15933209, 26578589
